Organism: Homo sapiens
Source: Enrichr library Pfam InterPro Domains
Set type: genes whose proteins contain a domain or belong to a family
Resource: ftp://ftp.ebi.ac.uk/pub/databases/interpro/

Genes (12):
AUH, CDYL, CDYL2, ECH1, ECHDC1, ECHDC3, ECHS1, ECI1, ECI2, HADHA, HIBCH, IPR001753

Gene list: EnCoA hydratase
